SCCPDH
Homo sapiens, Enrichr library BioPlex 2017

Set type: proteins that physically interact with the named protein or belong to its complex
Resource: http://bioplex.hms.harvard.edu/

Genes (30):
- MED21 (mediator complex subunit 21)
- RAB6B (RAB6B, member RAS oncogene family)
- PEX19 (peroxisomal biogenesis factor 19)
- ACTR1B (actin related protein 1B)
- SCGB2A2 (secretoglobin family 2A member 2)
- ZZEF1 (zinc finger ZZ-type and EF-hand domain containing 1)
- PDE4DIP (phosphodiesterase 4D interacting protein)
- RAB4A (RAB4A, member RAS oncogene family)
- ATP6V0D1 (ATPase H+ transporting V0 subunit d1)
- PAIP2 (poly(A) binding protein interacting protein 2)
- SQSTM1 (sequestosome 1)
- ENSA (endosulfine alpha)
- HAUS7 (HAUS augmin like complex subunit 7)
- USP13 (ubiquitin specific peptidase 13)
- DDB2 (damage specific DNA binding protein 2)
- WAPL (WAPL cohesin release factor)
- FEZ1 (fasciculation and elongation protein zeta 1)
- SPRING1 (SREBF pathway regulator in golgi 1)
- MINDY2 (MINDY lysine 48 deubiquitinase 2)
- PPP6R2 (protein phosphatase 6 regulatory subunit 2)
- BZW1 (basic leucine zipper and W2 domains 1)
- HECTD3 (HECT domain E3 ubiquitin protein ligase 3)
- TMEM160 (transmembrane protein 160)
- BZW2 (basic leucine zipper and W2 domains 2)
- CPLX2 (complexin 2)
- DNAJB11 (DnaJ heat shock protein family (Hsp40) member B11)
- SAAL1 (serum amyloid A like 1)
- DPAGT1 (dolichyl-phosphate N-acetylglucosaminephosphotransferase 1)
- C3AR1 (complement C3a receptor 1)
- RPN1 (ribophorin I)
